# Fanconi anemia complementation group C

Organism: Homo sapiens
Source: Rat Genome Database disease ontology annotations
Evidence codes: IAGP association of genotype and phenotype; ISS sequence or structural similarity

A Fanconi anemia that has material basis in homozygous or compound heterozygous mutation in the FANCC gene on chromosome 9q22.

Genes annotated directly (3):
- AOPEP (aminopeptidase O (putative)): IAGP from ClinVar PMID:25741868
- DCLRE1B (DNA cross-link repair 1B): IAGP from ClinVar PMID:25741868
- FANCC (FA complementation group C): IAGP from ClinVar; IAGP from OMIM; IAGP from ClinVar PMID:08103176; 14 more

Identifier: DOID:0111087
Synonyms: FA3; FAC; FACC; FANCC; FANCONI ANEMIA, GROUP C; FANCONI PANCYTOPENIA, TYPE 3
Parent terms: is a autosomal recessive disease; is a Fanconi anemia
